CTCF GM13977 HG19
Homo sapiens, ChEA3, ENCODE ChIP-seq library

Content: genes bound by the factor in one ENCODE ChIP-seq experiment

Putative targets (1831):
AAAS AADAT AANAT AARS2 ABCA15P ABCA17P ABCA2 ABCA3 ABCB7 ABCC10 ABCC4 ABCC5 ABCD4 ABHD1 ABHD12 ABHD8 ABLIM3 ABR ACBD6 ACCS ACD ACKR3 ACO1 ACOT1 ACOT13
ACP2 ACTL8 ACTR3C ACVR2B ACYP2 ADAM17 ADAM22 ADAM32 ADAMTSL5 ADAP1 ADCK5 ADD2 ADGRG3 ADGRG6 ADPRS ADSS2 AFF1 AFMID AFTPH AGAP2 AGAP2-AS1 AGFG1 AGO1 AHCY AK3
AKAP1 AKAP17A AKAP5 AKAP7 AKT2 ALAD ALCAM ALG10 ALG13 ALG5 ALG6 ALKBH2 ALKBH5 ALOXE3 ALPL ALX4 AMFR AMIGO3 ANAPC2 ANK3 ANKFY1 ANKIB1 ANKRD13D ANKRD18DP ANKRD2
ANKRD20A11P ANKRD31 ANKRD36 ANKRD44 ANKRD46 ANKRD52 ANKRD6 ANKRD63 ANKS6 ANO3 ANO6 ANP32B ANTKMT ANTXR1 ANXA2P2 AP2A2 AP4E1 APBA3 APBB1 APBB1IP APBB2 API5 APOBEC3F APOBEC3G AQP11
AQP3 AQR ARAP2 ARF4 ARF6 ARFGEF2 ARG2 ARHGAP11A ARHGAP42 ARHGDIA ARL2 ARL2-SNX15 ARL4A ARL8B ARMC5 ARPC3 ARPP19 ARSA ARSG ARSK ARV1 ASAH2B ASAP3 ASB8 ASF1A
ASF1B ATAD2B ATG10 ATG16L1 ATG16L2 ATG5 ATL2 ATMIN ATN1 ATP10D ATP12A ATP5ME ATP6V0B ATP6V1D ATP6V1G2 ATXN7L1 AXIN1 AZIN2 B3GALNT1 B3GLCT B4GALNT1 B4GALT1 B9D1 BACE1 BACH2
BAHD1 BAK1 BARX2 BATF2 BBS5 BCAR3 BCAS4 BCAT2 BCL2L1 BCRP2 BDH2 BECN1 BEND3 BICRA BIRC2 BLTP3A BMP2K BNIP1 BNIP3L BOLA3 BOLA3-DT BOLL BORCS5 BPGM BRD7
BRIX1 BRMS1 BSCL2 BTBD18 C1QBP C1QL4 C1R C1RL C2CD3 C2CD5 C5AR1 CAB39 CAB39L CACNG7 CAD CADM1 CALB2 CALCOCO2 CALCRL CALHM5 CALR3 CAMK2D CAMK4 CAMLG CAMSAP1
CAPN5 CARM1 CARMIL2 CARS2 CASK CASP10 CASP2 CASP3 CASP7 CATSPER4 CATSPERD CATSPERG CBLN2 CBR4 CC2D1A CCBE1 CCDC117 CCDC13 CCDC142 CCDC144A CCDC144CP CCDC149 CCDC34 CCDC59 CCDC6
CCDC69 CCDC7 CCDC74B CCDC78 CCDC83 CCND1 CCR1 CCZ1 CCZ1B CD1D CD274 CD80 CD82 CDC25B CDC27 CDC37L1 CDC42BPG CDC42SE1 CDC73 CDCA7 CDCA8 CDK17 CDKN2A CDKN2B-AS1 CDS2
CDYL2 CEBPA CEBPB CELF1 CELF5 CENPBD1P CENPV CEP104 CEP120 CEP135 CEP57L1 CERCAM CES3 CETN4P CFAP251 CFAP58 CGB1 CGB2 CGRRF1 CHCHD5 CHD1L CHD9 CHDH CHEK2 CHGB
CHMP6 CHN1 CHRFAM7A CHST14 CIAO3 CIB2 CILK1 CISD3 CLDN1 CLDN6 CLGN CLMN CLOCK CLTB CLU CLUHP3 CLUL1 CLYBL CMPK2 CNIH1 CNNM3 CNOT7 CNR1 CNTNAP3 CNTNAP3B
COA5 COBLL1 COCH COG2 COG6 COG8 COIL COL6A4P1 COL8A2 COMMD6 COMMD8 COMTD1 COPS7B COQ10A COQ10B COQ2 COX15 COX6A1 COXFA4L2 CPE CPEB3 CPNE2 CPNE4 CPSF1 CR2
CRACR2A CRBN CREB1 CREB3 CREB3L4 CREBBP CREG2 CREM CRLF3 CRYBB2P1 CSDE1 CSK CSNK1G2 CSPP1 CT45A1 CT45A3 CT45A5 CT45A6 CT62 CTNNA2 CTNND2 CTPS1 CTR9 CTSH CUL4A
CUTA CUX1 CWC25 CWF19L2 CYB561D1 CYP4V2 CYP51A1 CYP7B1 CYRIB DAB2 DCAF17 DCLRE1B DCTN1 DDOST DDX20 DDX46 DDX47 DDX52 DDX55 DDX6 DECR1 DEF6 DEF8 DENND10 DENND10P1
DENND4B DENND5A DENND6B DESI2 DET1 DFFB DGAT1 DGAT2 DGCR6 DGKD DGKH DHFR DHRS11 DHRS13 DHRS7 DHX34 DIP2B DIRC3 DMAC2 DNAAF1 DNAJC11 DNAJC5 DNLZ DNM1 DNMT3A
DNMT3B DOC2GP DOCK9 DOK3 DOP1A DPEP3 DPH6 DPH7 DPP8 DPP9 DPY19L1 DRAM1 DRC2 DTD1 DUSP11 DUSP12 DUSP4 DYNC2H1 DYNLL1 DYNLT2B DYNLT5 EARS2 ECD ECE2 ECHDC2
ECI1 EDAR EDN1 EEA1 EEF1A2 EEF1AKMT2 EEF2K EEF2KMT EFHD1 EGR4 EHD1 EHD2 EHD3 EI24 EID2 EID2B EIF1AX EIF1B EIF2B4 EIF2D EIF3C EIF3G EIF4A3 EIF4E1B EIF4E2
EIF4EBP3 EIF5B ELAVL4 ELMO1 ELOVL7 EMID1 EML1 EML5 EMP2 ENDOG ENOSF1 ENOX1 ENPP4 ENTPD5 EOMES EP300 EP400 EPDR1 EPN2 EPRS1 ERCC5 ERI1 ERICH1 ERICH6 ERLIN2
ERMN ERMP1 ERO1A ERP29 ESAM ESR1 ESYT2 ETS2 EXD1 EXD3 EXOG EXOSC3 EXOSC6 EXT2 EXTL3 F2R F5 FABP5 FADS1 FAF2 FAM124A FAM131C FAM133B FAM149B1 FAM161B
FAM162A FAM171A2 FAM199X FAM201A FAM225A FAM225B FAM3C FAM43A FAM50B FAM53A FAM53B FAM66A FAM66B FAM66C FAM66D FAM66E FAM76A FAM78B FAM86C2P FAM86DP FAM86EP FAM8A1 FANCG FANCI FARS2
FASN FBLN1 FBXL9P FBXO34 FBXO4 FBXO40 FBXO41 FBXO42 FBXO43 FBXO46 FBXO6 FBXO7 FBXW5 FCHO2 FCSK FGD6 FGF9 FGFBP2 FHIP2A FHIP2B FIBP FIS1 FITM2 FKBP1A FKBP1A-SDCBP2
FLNA FLNB FLRT3 FNDC1 FNIP1 FNTB FOXA3 FOXK1 FOXO1 FRA10AC1 FRG1 FRG1BP FRMD4B FRMD6-AS1 FSD1L FTSJ3 FUCA1 FUT4 FXR1 FXR2 FYN FZD3 GAA GAB1 GAB2
GABPB2 GALNT10 GALNT14 GALNT16 GALNT4 GALT GAMT GAPVD1 GATA6 GATAD1 GBA1 GCHFR GDE1 GDF15 GDPD1 GEM GEMIN4 GFI1 GFM1 GGACT GGNBP1 GGT7 GIMAP2 GJC3 GLB1L3
GLG1 GLIPR1L2 GLIS3 GLTP GLUD2 GMDS GMPS GNAS GNPAT GNPDA1 GNPDA2 GOSR1 GOT2 GPCPD1 GPKOW GPR156 GPR160 GPR176 GPRC5A GPRC5B GPRIN1 GPSM2 GPX8 GRAMD1C GREB1L
GRIK4 GRIN2C GRK2 GRK4 GRPR GSE1 GSTA4 GSTP1 GSTZ1 GTF2H2 GTF2H2B GTF2H2C GTF2H2C_2 GTF2I GTF2IRD2 GTF2IRD2B GTPBP10 GTPBP4 GTSE1 GUCY1B1 GUSBP1 GUSBP2 GUSBP4 GXYLT2 GYG1
GYS1 H1-1 H3-3A H3C2 H3P6 H4C4 HAAO HACL1 HACL2 HADHA HADHB HBQ1 HCG11 HCG25 HDAC2 HDDC3 HEATR5A HEBP2 HECTD2 HECW2 HES6 HEXIM2 HIBCH HIC1 HIF1AN
HINT1 HLCS HM13 HMGB3P1 HMGN3 HMOX1 HMOX2 HMSD HMX2 HNRNPK HNRNPUL1 HOMER1 HOMER3 HOOK2 HPD HPDL HPS6 HS1BP3 HS3ST1 HSBP1L1 HSD17B11 HSD17B6 HSD3B7 HSDL1 HSDL2
HSPA2 HSPA4L HSPE1 HSPE1-MOB4 HSPH1 HTR1E HTR7 HTT-AS HYAL3 HYCC2 HYOU1 IBA57 IER2 IFFO1 IFI27L2 IFI35 IFITM2 IFT38 IFT46 IFT74 IGBP1 IGDCC4 IGF1 IL12A IL15RA
IL17D IL17RB IL6R IL6ST IMPDH2 INKA2 INO80D INPP4A INPP5E INPP5F INSM2 INSYN2B INTS1 INTS9 IPO9 IQGAP2 IRAG1-AS1 IRAK1 IRAK2 IRAK4 IRF9 ISOC1 ITGA1 ITGA10 ITGB3
ITM2C ITPK1 ITPRID2 IZUMO4 JADE1 JADE3 JAK2 JDP2 JMY JPT2 KAT2B KAT5 KBTBD2 KCNC1 KCNH8 KCNJ11 KCNJ6 KCNT1 KCTD12 KCTD18 KCTD19 KDELR1 KDM1A KDM3B KHK
KIAA0232 KIAA1191 KIAA1328 KIF1B KIF20B KIF21A KIF27 KIF5A KIF9 KIFAP3 KIFBP KIFC3 KIZ KLF10 KLHDC2 KLHDC8B KLHL18 KLHL27 KLHL3 KRIT1 KRTCAP2 KRTCAP3 KYNU LAMC3 LBH
LBX2 LENG1 LGR6 LIMA1 LIN7B LINC00240 LINC00466 LINC00475 LINC00482 LINC00891 LITAF LIX1 LMBR1L LMBRD1 LMO1 LMTK2 LOH12CR2 LPAR1 LPGAT1 LPIN1 LPIN3 LRIF1 LRIG3 LRRC20 LRRC36
LRRC41 LRRC59 LRRC71 LRRC8C LRRC8C-DT LRRFIP2 LRRTM3 LRRTM4 LRWD1 LSM11 LTBP2 LUC7L2 LUZP1 LXN LZTR1 MACC1 MALL MAN1A1 MAP2 MAP3K1 MAP3K15 MAP3K20 MAP4K2 MAP4K5 MAPK1
MAPK13 MAPK1IP1L MAPK8IP1 MAPK8IP3 MAPT MARCHF7 MARCHF8 MARS1 MARVELD2 MARVELD3 MAST1 MAT2B MAU2 MB MBD2 MBLAC2 MBTPS2 MCFD2 MCIDAS MCM3AP-AS1 MDM2 MDP1 MEAF6 MECR MED12L
MED13 MED17 MED26 MED4 MEGF9 MELTF MELTF-AS1 MEST METAP1 METTL2A METTL2B METTL5 MFAP3L MFHAS1 MFSD11 MICAL1 MICAL3 MICALL1 MICU3 MIEN1 MIF4GD MIMS1 MINDY2 MINDY3 MIPEP
MIR100HG MIR1260B MIR1281 MIR130A MIR1322 MIR152 MIR155HG MIR22 MIR2277 MIR22HG MIR3124 MIR3142 MIR3188 MIR3196 MIR330 MIR3939 MIR449C MIR4697 MIR4787 MIR636 MIR663A MIR718 MIS18BP1 MKKS MKNK2
MLLT11 MLNR MMAA MMP10 MMP17 MND1 MNMIP1 MOB2 MOB3B MORF4L2 MORN4 MOXD1 MPP2 MPPED2 MREG MRI1 MRM1 MRPL23 MRPL34 MRPL38 MRPL39 MRPL53 MRPL55 MRPL58 MRPS2
MRPS33 MS4A15 MSL1 MT1DP MTCH2 MTDH MTERF1 MTHFD1L MTIF2 MTMR6 MTMR9 MUS81 MVB12A MYCL MYH10 MYH11 MYH7B MYL10 MYLK4 MYO18A MYO19 MYO9A MYSM1 MZT2A MZT2B
N4BP1 N4BP2 N4BP2L2 NAA20 NAA40 NAA80 NAAA NABP2 NADK2 NAE1 NAPB NBN NBPF10 NCBP2 NCEH1 NCK1 NCKAP1 NCKAP1L NCOA3 NCOA4 NCOA5 NDRG3 NDST2 NDST3 NDUFA6
NDUFA7 NDUFAB1 NDUFAF4 NDUFB10 NDUFB11 NDUFB3 NDUFB7 NDUFV1 NECAP2 NEDD4 NEFL NEK5 NELFA NEMF NETO2 NEURL3 NF2 NFKBIA NFKBIL1 NFRKB NFS1 NFU1 NGFR NHLRC1 NID1
NIP7 NIPSNAP2 NKAP NLE1 NLRX1 NMT2 NMU NMUR1 NOB1 NOC3L NOCT NOL11 NOL7 NOL9 NOM1 NOMO3 NOP10 NOXA1 NPPC NPY1R NR1D2 NR2C1 NR2F1-AS1 NRF1 NRG2
NSG2 NSMAF NSMCE4A NSUN5P1 NSUN5P2 NT5DC3 NTHL1 NTRK2 NUDT16L1 NUDT17 NUDT22 NUDT4 NUDT4B NUP43 NUS1 NXPH4 OAF OAZ1 OCIAD2 OCRL ODAD1 ODAD3 OGFRL1 OMA1 OR2L13
OR5H14 OSBPL3 OSBPL6 OSBPL7 OSGEPL1 OTUD3 OTUD7B OVCA2 OXR1 OXTR P4HA1 P4HTM PABPC4 PAG1 PAH PAIP2 PAK1 PAK6 PALM3 PANK2 PARD6A PARL PARM1 PARP1 PARP14
PARP3 PBLD PCBD2 PCCB PCDH15 PCDHB10 PCDHB12 PCDHB13 PCDHB2 PCDHB5 PCDHB7 PCDHGA11 PCDHGA12 PCDHGA2 PCDHGB5 PCDHGB6 PCDHGB7 PCDHGC3 PCGEM1 PCGF5 PCID2 PCMTD2 PCNA PCNX1 PCP4
PCSK5 PDCD11 PDCL3 PDE3B PDE4A PDE5A PDGFD PDLIM1 PDRG1 PDS5A PDS5B PDSS2 PDZD9 PEBP1 PEG10 PELI1 PELI2 PEX1 PEX11G PFDN4 PFKFB3 PGAP3 PHAX PHC3 PHF24
PHKG1 PHLDB3 PIAS2 PIGC PIGF PIGH PIGO PIGW PIK3IP1 PIK3R5 PIN1 PINK1 PIP4P2 PIP5K1C PIR PKIG PKN2 PKN3 PKNOX2 PKP4 PLBD1 PLEKHA8P1 PLEKHJ1 PLPP3 PLPP6
PLXNB3 PMPCB PNMA6A PNMA6B PNPLA4 POFUT1 POLDIP3 POLE2 POLE3 POLR1F POLR2C POLR2D POLR2H POLR2J POLR2J2 POLR2J3 POLR2J4 POLR3B POLR3E POMT2 POP4 POU2F1 PPA2 PPIF PPIH
PPIL6 PPIP5K1 PPM1F PPP1CA PPP1CB PPP1R14A PPP1R37 PPP1R7 PPP2CB PPP2R2A PPP3CA PPP3CC PPP6C PPT1 PRAME PRDM1 PRDM4 PRDX5 PRICKLE2 PRKAG2 PRKCG PRKCQ PRNT PRPF18 PRPF40B
PRPF6 PRR16 PRR7 PRRC2C PRSS21 PRSS30P PRSS50 PRTFDC1 PSD3 PSMA1 PSMB4 PSMC3IP PSMD1 PSMD6 PSMD8 PTGER1 PTGS2 PTK2 PTP4A2 PTPN13 PTPRE PTPRK PTPRM PTPRU PUS7L
PXDC1 PXK PXYLP1 QDPR R3HCC1 RAB11A RAB11FIP2 RAB12 RAB14 RAB1A RAB21 RAB24 RAB3IP RAB6A RAB8A RABGGTA RAD1 RAD51D RAD52 RAD54B RADIL RAI1 RALGAPA1 RANBP9 RAPGEF3
RAPH1 RARRES1 RARS1 RASGEF1C RASGRF2 RASGRP1 RASL11B RBBP6 RBM10 RBM17 RBM19 RBM45 RBM47 RBM48 RBPJ RCAN2 RCBTB2 RCC2 RDX REEP3 REEP5 RELT REPS1 RERE RERG
RETREG2 REXO2 RFXAP RGMB RGPD6 RGPD8 RGS6 RGS9 RHOC RHOT1 RHOT2 RIMBP3B RIMS1 RINT1 RMDN1 RMI1 RND3 RNF123 RNF138P1 RNF141 RNF144A RNF146 RNF150 RNF2 RNF216
RNF216P1 RNF39 RNLS ROMO1 ROR1 RP9P RPIA RPL10A RPL11 RPL22L1 RPL23AP82 RPL26L1 RPL3 RPL36 RPL36A RPL36A-HNRNPH2 RPL38 RPL39L RPL5 RPP14 RPP40 RPRM RPS15 RPS17 RPS20
RPS28 RPS3A RPS4X RRP1 RRS1 RSAD1 RSBN1L RSF1 RSL24D1 RSPH1 RSPH3 RSRC1 RUBCN RUFY2 RUFY4 RUNX1T1 RUSC2 RWDD1 RWDD3 S1PR4 SAAL1 SAE1 SARAF SBDS SCAF11
SCAF8 SCAMP1 SCAP SCARA5 SCARB1 SCARNA2 SCG2 SCN2A SCN3A SCO1 SCO2 SCRN2 SDC1 SDF2L1 SDHAP3 SEC14L1 SEC23A SEC31A SEC62 SECISBP2L SELL SELPLG SEMA3F SEMA3G SEPTIN2
SERINC3 SERTAD2 SETD1A SETDB1 SF1 SF3A3 SF3B5 SFI1 SGCE SGPL1 SGPP1 SGSM3 SGTA SH3BGRL3 SH3BP1 SH3GL1 SH3GLB1 SH3KBP1 SH3PXD2A SH3RF1 SIRT1 SIRT4 SKIL SLC13A5 SLC14A2
SLC16A1 SLC16A14 SLC16A9 SLC19A1 SLC19A2 SLC25A15 SLC25A22 SLC25A33 SLC25A37 SLC25A38 SLC25A4 SLC25A44 SLC25A48 SLC25A5-AS1 SLC25A51 SLC26A6 SLC27A2 SLC2A5 SLC30A5 SLC31A2 SLC35B2 SLC35B4 SLC36A1 SLC37A2 SLC39A1
SLC39A6 SLC48A1 SLC5A10 SLC61A1 SLC6A15 SLC9A5 SLC9A8 SLCO3A1 SMARCC2 SMARCD1 SMCP SMPD2 SMTNL2 SMYD3 SNAI1 SNAI3-AS1 SNAR-G2 SNAR-H SNCB SNHG11 SNHG20 SNHG7 SNORA17A SNORD111B SNORD124
SNORD1C SNORD32A SNORD50A SNRPD1 SNX10 SNX13 SNX14 SNX17 SNX18 SNX19 SNX3 SNX9 SOAT1 SOCS2 SOCS4 SOCS5 SORL1 SOS1 SP4 SPAST SPATS2 SPECC1 SPEF2 SPG11 SPINK2
SPIRE1 SPOCK1 SPPL3 SPR SPRY4 SPRYD4 SRF SRGAP3 SRRM3 SRSF10 SRSF3 SRSF4 SRSF9 SSNA1 SSRP1 STAG1 STAM2 STAP1 STARD10 STARD3 STARD7 STEAP1 STEAP1B STEAP2 STIP1
STK24 STOML1 STRBP STX16 STX16-NPEPL1 STXBP3 STYK1 SUGT1P3 SULF2 SV2B SVIP SYCE3 SYN1 SYN3 SYNE2 SYNGR1 SYPL1 SYS1 SYT17 TAB1 TADA1 TADA2B TAF12 TAF1B TAF1C
TAFA2 TALDO1 TAMM41 TBC1D10B TBC1D14 TBC1D20 TBC1D2B TBC1D9B TBPL1 TBPL2 TBX1 TBX21 TCERG1 TCHP TCL1A TCTN1 TCTN3 TDRD12 TDRD7 TDRKH TEN1 TEN1-CDK3 TEX22 TEX261 TGM2
THAP2 THAP3 THOC2 TICAM2 TIGD4 TIMCC TIMM8B TIMP2 TIPARP-AS1 TIPRL TK1 TLCD1 TLCD5 TLE3 TLL2 TLR1 TLR10 TLR6 TM2D3 TM7SF2 TM7SF3 TMBIM1 TMBIM4 TMC4 TMC7
TMCO6 TMED3 TMED8 TMEM106C TMEM11 TMEM116 TMEM131L TMEM145 TMEM150A TMEM179B TMEM18 TMEM184A TMEM205 TMEM208 TMEM242 TMEM255B TMEM272 TMEM35B TMEM44 TMEM51 TMEM65 TMOD4 TMT1B TMX4 TNFRSF10A
TNFRSF11A TNFRSF21 TNS2 TNS3 TOM1 TOM1L1 TOMM20L TOMM22 TOMM7 TOR2A TOX4 TP53I11 TPD52 TPD52L1 TPGS2 TPH2 TPK1 TPPP3 TPST1 TPTE2P1 TRA2B TRAF1 TRAF4 TRAF6 TRAM1
TRAPPC5 TRIB3 TRIM14 TRIM61 TRIP4 TRMT2A TRPC2 TRPC4AP TRPT1 TSC2 TSFM TSLIG3C TSPAN16 TSPAN6 TSSK3 TTC13 TTC21B TTC22 TTC28 TTC33 TTC39A TTC5 TTC7B TTC9B TTLL4
TTPAL TTYH1 TUBBP5 TUBGCP5 TUFM TWF1 TWSG1 TXNRD1 TYRO3 TYSND1 UBA6-DT UBAC1 UBE2O UBE2Q2P1 UBE2Z UBE3D UBFD1 UBL7 UBR7 UBXN2B UCHL5 UCK2 ULK2 ULK3 ULK4P3
UNC50 UQCRC1 USP15 USP2 USP20 USP25 USP4 USP42 USP51 UTP23 UTP25 VGLL2 VIRMA VOPP1 VPS13C VPS13D VPS36 VPS37A VPS37D VPS4A VPS8 VSTM4 VTI1A WDFY2 WDHD1
WDR18 WDR33 WDR41 WDR70 WFDC10A WIF1 WIPF2 WNK1 WNT1 WNT9B WRAP73 WRNIP1 WWC3 WWP1 XPR1 XRN2 XTBD1 XYLB YDJC YKT6 YLPM1 YME1L1 YTHDC2 YTHDF2 ZBBX
ZBTB33 ZBTB39 ZBTB42 ZC3H10 ZC3H12D ZC3H14 ZC3H7A ZC3H7B ZC4H2 ZCCHC4 ZDHHC1 ZDHHC18 ZDHHC2 ZDHHC5 ZDHHC6 ZFAND5 ZFAS1 ZFC3H1 ZFP14 ZKSCAN8 ZNF114 ZNF133 ZNF140 ZNF143 ZNF174
ZNF195 ZNF197 ZNF205-AS1 ZNF211 ZNF212 ZNF219 ZNF22 ZNF221 ZNF232 ZNF234 ZNF266 ZNF268 ZNF28 ZNF280C ZNF282 ZNF326 ZNF341 ZNF354A ZNF354B ZNF385A ZNF398 ZNF425 ZNF491 ZNF554 ZNF555
ZNF582 ZNF585A ZNF589 ZNF593 ZNF594 ZNF607 ZNF611 ZNF638 ZNF649 ZNF674 ZNF691 ZNF692 ZNF696 ZNF701 ZNF746 ZNF76 ZNF761 ZNF765 ZNF767P ZNF781 ZNF783 ZNF785 ZNF786 ZNF814 ZNF821
ZNFX1 ZNRF2 ZRANB2 ZSCAN12 ZSCAN25 ZSWIM7
